Set: MIAPACA2
Species: Homo sapiens
Database: Harmonizome dataset Achilles Cell Line Gene Essentiality Profiles
Description: A immortal human cell line cell that has the characteristics: Human cell line derived from pancreatic cancer. TKG0227(Deposited from Tohoku Univ.) (Cell Line Ontology, CLO_0050101)
Set type: cell line
Association: gene-cell line associations by sensitivity of cell line to gene knockdown
Measurement: relative cell proliferation

Increased fitness (150):
- CDH13 (cadherin 13)
- ZNF513 (zinc finger protein 513)
- GDF10 (growth differentiation factor 10)
- AFP (alpha fetoprotein)
- HSD11B1L (hydroxysteroid 11-beta dehydrogenase 1 like)
- ST6GALNAC4 (ST6 N-acetylgalactosaminide alpha-2,6-sialyltransferase 4)
- MEX3D (mex-3 RNA binding family member D)
- PTGIR (prostaglandin I2 receptor)
- ZNF689 (zinc finger protein 689)
- GTF3C1 (general transcription factor IIIC subunit 1)
- PHOX2A (paired like homeobox 2A)
- TRIM63 (tripartite motif containing 63)
- PPP4R1L (protein phosphatase 4 regulatory subunit 1 like (pseudogene))
- MCTP2 (multiple C2 and transmembrane domain containing 2)
- TPMT (thiopurine S-methyltransferase)
- ERG (ETS transcription factor ERG)
- ZZEF1 (zinc finger ZZ-type and EF-hand domain containing 1)
- RIT1 (Ras like without CAAX 1)
- FOXL2 (forkhead box L2)
- LRP6 (LDL receptor related protein 6)
- SOAT2 (sterol O-acyltransferase 2)
- MYF6 (myogenic factor 6)
- PPTC7 (protein phosphatase targeting COQ7)
- MYLK3 (myosin light chain kinase 3)
- SORCS2 (sortilin related VPS10 domain containing receptor 2)
- KIF1B (kinesin family member 1B)
- CBLL1 (Cbl proto-oncogene like 1)
- CTTN (cortactin)
- RAB36 (RAB36, member RAS oncogene family)
- KCNE2 (potassium voltage-gated channel subfamily E regulatory subunit 2)
- CBX6 (chromobox 6)
- CBX4 (chromobox 4)
- ADA2 (adenosine deaminase 2)
- PIN1 (peptidylprolyl cis/trans isomerase, NIMA-interacting 1)
- H3C7 (H3 clustered histone 7)
- NEK1 (NIMA related kinase 1)
- FDX1 (ferredoxin 1)
- CITED4 (Cbp/p300 interacting transactivator with ED-rich tail 4)
- CLDN14 (claudin 14)
- COL5A2 (collagen type V alpha 2 chain)
- NIN (ninein)
- OGFOD2 (2-oxoglutarate and iron dependent oxygenase domain containing 2)
- CABP4 (calcium binding protein 4)
- PFKFB3 (6-phosphofructo-2-kinase/fructose-2,6-biphosphatase 3)
- HASPIN (histone H3 associated protein kinase)
- BHLHE22 (basic helix-loop-helix family member e22)
- CELA1 (chymotrypsin like elastase 1)
- NFIC (nuclear factor I C)
- DNAJB4 (DnaJ heat shock protein family (Hsp40) member B4)
- CACNA1F (calcium voltage-gated channel subunit alpha1 F)
- DRG2 (developmentally regulated GTP binding protein 2)
- ANK2 (ankyrin 2)
- H4C13 (H4 clustered histone 13)
- CX3CR1 (C-X3-C motif chemokine receptor 1)
- PREB (prolactin regulatory element binding)
- IFNA6 (interferon alpha 6)
- PTH2R (parathyroid hormone 2 receptor)
- LOC390705 (protein phosphatase 2 regulatory subunit B''beta pseudogene)
- IFI30 (IFI30 lysosomal thiol reductase)
- CHRNA3 (cholinergic receptor nicotinic alpha 3 subunit)
- AXIN2 (axin 2)
- AKR7A2 (aldo-keto reductase family 7 member A2)
- PRDM5 (PR/SET domain 5)
- CTDSP1 (CTD small phosphatase 1)
- CADM3 (cell adhesion molecule 3)
- SSX7 (SSX family member 7)
- WNT10B (Wnt family member 10B)
- ASPH (aspartate beta-hydroxylase)
- GRK7 (G protein-coupled receptor kinase 7)
- ATP2C2 (ATPase secretory pathway Ca2+ transporting 2)
- SLC16A1 (solute carrier family 16 member 1)
- ENO1 (enolase 1)
- SLC26A1 (solute carrier family 26 member 1)
- KCNJ9 (potassium inwardly rectifying channel subfamily J member 9)
- WDR83 (WD repeat domain 83)
- CHD8 (chromodomain helicase DNA binding protein 8)
- NR2F6 (nuclear receptor subfamily 2 group F member 6)
- MLH1 (mutL homolog 1)
- MS4A14 (membrane spanning 4-domains A14)
- CKLF-CMTM1 (CKLF-CMTM1 readthrough)
- ADRB2 (adrenoceptor beta 2)
- WWTR1 (WW domain containing transcription regulator 1)
- ENTPD5 (ectonucleoside triphosphate diphosphohydrolase 5)
- FARS2 (phenylalanyl-tRNA synthetase 2, mitochondrial)
- ICAM4 (intercellular adhesion molecule 4 (Landsteiner-Wiener blood group))
- ELF5 (E74 like ETS transcription factor 5)
- ZSCAN10 (zinc finger and SCAN domain containing 10)
- AKR7A2P1 (AKR7A2 pseudogene 1)
- LBX1 (ladybird homeobox 1)
- DDX31 (DEAD-box helicase 31)
- RBM26 (RNA binding motif protein 26)
- RNF13 (ring finger protein 13)
- SYT1 (synaptotagmin 1)
- NR2E1 (nuclear receptor subfamily 2 group E member 1)
- CANX (calnexin)
- SNX29 (sorting nexin 29)
- RAD9A (RAD9 checkpoint clamp component A)
- ANKFY1 (ankyrin repeat and FYVE domain containing 1)
- TWF1 (twinfilin actin binding protein 1)
- EIF2D (eukaryotic translation initiation factor 2D)
- VIM (vimentin)
- GPX5 (glutathione peroxidase 5)
- GPR142 (G protein-coupled receptor 142)
- HCAR2 (hydroxycarboxylic acid receptor 2)
- YWHAE (tyrosine 3-monooxygenase/tryptophan 5-monooxygenase activation protein epsilon)
- CHD5 (chromodomain helicase DNA binding protein 5)
- UBC (ubiquitin C)
- MMD2 (monocyte to macrophage differentiation associated 2)
- TEAD3 (TEA domain transcription factor 3)
- PRSS12 (serine protease 12)
- C1QA (complement C1q A chain)
- SARDH (sarcosine dehydrogenase)
- TIMP3 (TIMP metallopeptidase inhibitor 3)
- IL18 (interleukin 18)
- DTX1 (deltex E3 ubiquitin ligase 1)
- GALR2 (galanin receptor 2)
- HCN3 (hyperpolarization activated cyclic nucleotide gated potassium channel 3)
- MUL1 (mitochondrial E3 ubiquitin protein ligase 1)
- ACOT2 (acyl-CoA thioesterase 2)
- BPGM (bisphosphoglycerate mutase)
- CACNA2D2 (calcium voltage-gated channel auxiliary subunit alpha2delta 2)
- VANGL1 (VANGL planar cell polarity protein 1)
- CAMK1D (calcium/calmodulin dependent protein kinase ID)
- CYBRD1 (cytochrome b reductase 1)
- HS3ST5 (heparan sulfate-glucosamine 3-sulfotransferase 5)
- GOT2 (glutamic-oxaloacetic transaminase 2)
- CFD (complement factor D)
- SULT1A1 (sulfotransferase family 1A member 1)
- SFN (stratifin)
- MAN2B1 (mannosidase alpha class 2B member 1)
- IRAK4 (interleukin 1 receptor associated kinase 4)
- TRAF4 (TNF receptor associated factor 4)
- PHF6 (PHD finger protein 6)
- SKI (SKI proto-oncogene)
- LHX5 (LIM homeobox 5)
- MRRF (mitochondrial ribosome recycling factor)
- ITPR3 (inositol 1,4,5-trisphosphate receptor type 3)
- MOS (MOS proto-oncogene, serine/threonine kinase)
- TBC1D9B (TBC1 domain family member 9B)
- MXD3 (MAX dimerization protein 3)
- CLIC2 (CLIC family member 2)
- INMT (indolethylamine N-methyltransferase)
- SENP5 (SUMO specific peptidase 5)
- ALG5 (ALG5 dolichyl-phosphate beta-glucosyltransferase)
- ZNF546 (zinc finger protein 546)
- PLEKHG3 (pleckstrin homology and RhoGEF domain containing G3)
- TRIML1 (tripartite motif family like 1)
- RORA (RAR related orphan receptor A)
- IGFBP1 (insulin like growth factor binding protein 1)
- DGKA (diacylglycerol kinase alpha)

Decreased fitness (142):
- LIG3 (DNA ligase 3)
- PLCB3 (phospholipase C beta 3)
- ZNF708 (zinc finger protein 708)
- TEC (tec protein tyrosine kinase)
- RAD23A (RAD23 nucleotide excision repair protein A)
- POFUT2 (protein O-fucosyltransferase 2)
- PEX5 (peroxisomal biogenesis factor 5)
- CDS1 (CDP-diacylglycerol synthase 1)
- PRPSAP2 (phosphoribosyl pyrophosphate synthetase associated protein 2)
- ZMYM1 (zinc finger MYM-type containing 1)
- SDK1 (sidekick cell adhesion molecule 1)
- EXOSC8 (exosome component 8)
- QDPR (quinoid dihydropteridine reductase)
- KLF15 (KLF transcription factor 15)
- ELOC (elongin C)
- FRAS1 (Fraser extracellular matrix complex subunit 1)
- ENSA (endosulfine alpha)
- RP1 (RP1 axonemal microtubule associated)
- TRIM13 (tripartite motif containing 13)
- RNF24 (ring finger protein 24)
- PCDHAC1 (protocadherin alpha subfamily C, 1)
- BRD2 (bromodomain containing 2)
- EYS (EGF-like photoreceptor maintenance factor)
- ZFP28 (ZFP28 zinc finger protein)
- GPR160 (G protein-coupled receptor 160)
- MTREX (Mtr4 exosome RNA helicase)
- EXOSC4 (exosome component 4)
- SEC23A (SEC23 homolog A, COPII component)
- MRPS28 (mitochondrial ribosomal protein S28)
- TFB2M (transcription factor B2, mitochondrial)
- AMY2B (amylase alpha 2B)
- MT3 (metallothionein 3)
- DNTT (DNA nucleotidylexotransferase)
- METTL4 (methyltransferase 4, N6-adenosine)
- BPNT2 (3'(2'), 5'-bisphosphate nucleotidase 2)
- QTRT2 (queuine tRNA-ribosyltransferase accessory subunit 2)
- RNASE4 (ribonuclease A family member 4)
- H4C16 (H4 histone 16)
- KHDRBS2 (KH RNA binding domain containing, signal transduction associated 2)
- TSC1 (TSC complex subunit 1)
- PRDX1 (peroxiredoxin 1)
- PPP1R8 (protein phosphatase 1 regulatory subunit 8)
- PFAS (phosphoribosylformylglycinamidine synthase)
- CYP11A1 (cytochrome P450 family 11 subfamily A member 1)
- TXN (thioredoxin)
- ZIK1 (zinc finger protein interacting with K protein 1)
- ZNF208 (zinc finger protein 208)
- SCYL3 (SCY1 like pseudokinase 3)
- SAP30L (SAP30 like)
- RGS17 (regulator of G protein signaling 17)
- DGCR2 (DiGeorge syndrome critical region gene 2)
- BST2 (bone marrow stromal cell antigen 2)
- SNU13 (small nuclear ribonucleoprotein 13)
- THOC6 (THO complex subunit 6)
- TUBGCP3 (tubulin gamma complex component 3)
- MAP4K3 (mitogen-activated protein kinase kinase kinase kinase 3)
- SFXN1 (sideroflexin 1)
- SORCS3 (sortilin related VPS10 domain containing receptor 3)
- PLA2G4B (phospholipase A2 group IVB)
- PUF60 (poly(U) binding splicing factor 60)
- ATF7 (activating transcription factor 7)
- SLC4A5 (solute carrier family 4 member 5)
- MED30 (mediator complex subunit 30)
- DPM2 (dolichyl-phosphate mannosyltransferase subunit 2, regulatory)
- EFCAB3 (EF-hand calcium binding domain 3)
- PTDSS1 (phosphatidylserine synthase 1)
- WIF1 (Wnt inhibitory factor 1)
- EXOSC1 (exosome component 1)
- SMU1 (SMU1 DNA replication regulator and spliceosomal factor)
- NAA15 (N-alpha-acetyltransferase 15, NatA auxiliary subunit)
- TFB1M (transcription factor B1, mitochondrial)
- GABBR2 (gamma-aminobutyric acid type B receptor subunit 2)
- RARA (retinoic acid receptor alpha)
- ADSL (adenylosuccinate lyase)
- NECTIN3 (nectin cell adhesion molecule 3)
- SLC25A40 (solute carrier family 25 member 40)
- ZNF449 (zinc finger protein 449)
- NUCB1 (nucleobindin 1)
- ZNF626 (zinc finger protein 626)
- SRBD1 (S1 RNA binding domain 1)
- EIF2B4 (eukaryotic translation initiation factor 2B subunit delta)
- WFDC10B (WAP four-disulfide core domain 10B)
- SPOCK3 (SPARC (osteonectin), cwcv and kazal like domains proteoglycan 3)
- HMGB1 (high mobility group box 1)
- RGSL1 (regulator of G protein signaling like 1)
- RNF40 (ring finger protein 40)
- GPBAR1 (G protein-coupled bile acid receptor 1)
- SCN11A (sodium voltage-gated channel alpha subunit 11)
- ZNF92 (zinc finger protein 92)
- ST13 (ST13 Hsp70 interacting protein)
- GTF3A (general transcription factor IIIA)
- ALYREF (Aly/REF export factor)
- MYL7 (myosin light chain 7)
- NSD2 (nuclear receptor binding SET domain protein 2)
- ZNF676 (zinc finger protein 676)
- CYP51A1 (cytochrome P450 family 51 subfamily A member 1)
- PAK1IP1 (PAK1 interacting protein 1)
- LSM6 (LSM6 homolog, U6 small nuclear RNA and mRNA degradation associated)
- CSNK1E (casein kinase 1 epsilon)
- AXL (AXL receptor tyrosine kinase)
- ASNS (asparagine synthetase (glutamine-hydrolyzing))
- BRIP1 (BRCA1 interacting DNA helicase 1)
- OR7E5P (olfactory receptor family 7 subfamily E member 5 pseudogene)
- COPS5 (COP9 signalosome subunit 5)
- DDX5 (DEAD-box helicase 5)
- JMJD7-PLA2G4B (JMJD7-PLA2G4B readthrough)
- THOC7 (THO complex subunit 7)
- RNF144B (ring finger protein 144B)
- ALAS1 (5'-aminolevulinate synthase 1)
- TLR6 (toll like receptor 6)
- NUP160 (nucleoporin 160)
- INHBA (inhibin subunit beta A)
- HIPK1 (homeodomain interacting protein kinase 1)
- POLR2K (RNA polymerase II, I and III subunit K)
- B4GALNT4 (beta-1,4-N-acetyl-galactosaminyltransferase 4)
- MT1F (metallothionein 1F)
- CD84 (CD84 molecule)
- TBL3 (transducin beta like 3)
- GRINA (glutamate ionotropic receptor NMDA type subunit associated protein 1)
- POC1A (POC1 centriolar protein A)
- LOC442028 (uncharacterized LOC442028)
- ADI1 (acireductone dioxygenase 1)
- CCT2 (chaperonin containing TCP1 subunit 2)
- USP9X (ubiquitin specific peptidase 9 X-linked)
- DELEC1 (deleted in esophageal cancer 1)
- GJA9-MYCBP (GJA9-MYCBP readthrough)
- LOC652119
- UBE2I (ubiquitin conjugating enzyme E2 I)
- VPS28 (VPS28 subunit of ESCRT-I)
- H3-5 (H3.5 histone)
- ACBD3 (acyl-CoA binding domain containing 3)
- FECH (ferrochelatase)
- FGF22 (fibroblast growth factor 22)
- HADHB (hydroxyacyl-CoA dehydrogenase trifunctional multienzyme complex subunit beta)
- PSEN2 (presenilin 2)
- MASTL (microtubule associated serine/threonine kinase like)
- SGPP2 (sphingosine-1-phosphate phosphatase 2)
- KCNE4 (potassium voltage-gated channel subfamily E regulatory subunit 4)
- SRSF2 (serine and arginine rich splicing factor 2)
- APAF1 (apoptotic peptidase activating factor 1)
- IFNA10 (interferon alpha 10)
- LSR (lipolysis stimulated lipoprotein receptor)
